Gene set: Sphinganine
Species: Homo sapiens
Database: Harmonizome dataset HMDB Metabolites of Enzymes
Description: A 2-aminooctadecane-1,3-diol having (2S,3R)-configuration. (Chemical Entities of Biological Interest Ontology, CHEBI_16566)
Link: http://www.hmdb.ca/metabolites/HMDB00269
Set type: metabolite
Association: protein-metabolite associations by manual literature curation
Measurement: association by literature curation

Genes (57):
GBA2 PIGO NPC2 CD1A CD1B PIGN CERS4 PIGL GLTP CPTP B3GNT5 ACER2 PIGG PIGB GBGT1 PIGP CD1E PIGS PIGC GLTPD2 PIGV PIGK PIGA PIGH PLEKHA8
ASAH1 SPHK2 PLEKHA8P1 KDSR CD1C CERS2 PIGX SPHK1 CERS1 LBP GM2A SGPP1 PLPP1 GPAA1 ACER1 PIGT PIGF PIGY PIGQ CERS6 PIGU PIGM PIGW B3GALT5 SGPP2
PLPP3 PIGZ ACER3 PLPP2 CD1D CERS3 CERS5
